# choreatic disease

Organism: Rattus norvegicus
Source: Alliance of Genome Resources disease annotations
Evidence codes: IEA electronic annotation

A movement disease characterized by brief, semi-directed, irregular movements that not repetitive or rhythmic, but appear to flow from one muscle to the next.

Associated genes (8):
- Gpr88 (G-protein coupled receptor 88): implicated via orthology, IEA based on GPR88 (Hsa)
- Nkx2-1 (NK2 homeobox 1): implicated via orthology, IEA based on NKX2-1 (Hsa)
- RT1-B (RT1 class II, locus B): implicated via orthology, IEA based on HLA-DQB1 (Hsa)
- RT1-Ba (RT1 class II, locus Ba): implicated via orthology, IEA based on HLA-DQA1 (Hsa)
- RT1-Bb (RT1 class II, locus Bb): implicated via orthology, IEA based on HLA-DQB1 (Hsa)
- RT1-Db1 (RT1 class II, locus Db1): implicated via orthology, IEA based on HLA-DRB1 (Hsa)
- RT1-Db2 (RT1 class II, locus Db2): implicated via orthology, IEA based on HLA-DRB1 (Hsa)
- Vps13a (vacuolar protein sorting 13 homolog A): implicated via orthology, IEA based on VPS13A (Hsa)

Further genes annotated to more specific terms (148):
Capn1, Hspa1a, Optn, Hspa2, Prkn, Kdm5c, Cycs-ps9, Atf1, Gja1, Glul, Npy, Dnajb4, Vdac1, Ncor1, Parp1, Ppard, Capn12, Zdhhc13, Timp2, Dnajb5, Gsr, Abat, Setdb1, Psmb9, Gss,
Casp9, Ybx1-ps24, Lcp1, Kcnu1, Crem, Igf1, Grik2, Faslg, Rrs1, Ppargc1a, Bax, Git1, Tbp, Tug1, Haao, Bcl2, Hspa8-ps23, Wipi2, Cntf, Tfam, Syne3, Creb1, Kcnma1, Prkaa1, Ybx1l1,
Sin3a, Bdnf, Ybx1, Agtr1b, Foxp1, F2, Il6, Ache, Pnkd, Drd1, Hsph1, Gpx1, Polg2, Bche, Mfn2, Mbp, Pacsin3, mt-Co2, Capn9, Meg3, Cnr2, Trip10, Lep, Grin2a, Jph3,
Dnajb12, Zdhhc17, Slc1a2, Map3k5, Vps13c, Fas, Hap1, Agtr1a, Pls3, Xk, Ctsh, Casp3, Htt, Hspa1b, Hnmt, Pacsin2, Hpca, Itpr1, Ppp1r9a, Opa3, Ptgs2, Qprt, Hspa4, Hspa4l, Pde9a,
Elk1, Ppp1r1b, Vdac3, Map2, Mtnr1a, Prnp, Mmp9, Gpx6, Nog, Cat, Apoa4, Grin2b, mt-Nd3, Sirt1, E2f1, Cycsl2, Capn2, Fkbp2, Casp8, Eif2ak2, Srsf6, Capn3, Capn8, Atf2, Ybx1-ps20,
Nfe2l2, Mfn1, Crebbp, Slc18a3, Ucp2, Il6r, Pcp4, Cycs, Dusp1, Dnajb14, Capn11, Nrf1, Hspa1l, Hspa8, Pls1, Hsc70-ps1, Hsf1, Pacsin1, Npy2r, Wipi1, Ngfr, Dnajb1, Vdac2

Identifier: DOID:12859
Synonyms: BCH; benign hereditary chorea; benign hereditary choreas; BHC; Chorea; Chorea Disorder
Parent terms: is a movement disease; is a Dyskinesias
Child terms with annotated genes: neuroacanthocytosis (3); paroxysmal nonkinesigenic dyskinesia 3 (2); mitochondrial DNA depletion syndrome 16B (1); paroxysmal nonkinesigenic dyskinesia 1 (1); Huntington's disease-like 2 (1); 3-methylglutaconic aciduria type 3 (1); Huntington's disease (140)
